# p53mediated

Organism: Homo sapiens
Source: Harmonizome dataset GeneRIF Biological Term Annotations
Set type: biological term
Association: gene-biological term associations from literature-supported statements describing functions of genes
Measurement: association by literature curation

Genes (107):
HMGB2 ID2 MDM2 NOTCH1 SMARCB1 UHRF1 BBC3 FLT1 BIRC5 ELP5 ING3 NFKB1 RAP2B CXCL10 ZNF415 ROCK1 ITGA5 CDKN1A ING5 TP73 CC2D1A MFN2 CREB1 PHGDH MIF
SFN CTNNB1 APOC3 HDAC5 KDM1A ING4 MIR34A CDKN2AIP APP FN1 E2F1 RND3 TRIAP1 STK40 ING2 PIDD1 NFYA GRK5 WDR3 COPS6 CCND1 RNF43 PHB1 GSTA4 RPS19BP1
MIR34C SIN3A CASP2 MIR17HG PTTG1 TAGLN PRKN HSPA9 HNRNPA2B1 PMAIP1 NMNAT2 MEG3 SOD2 JUN PPM1D BAG6 SAFB TERT SOX4 CHEK2 RNF34 IP6K2 MTA1 NUMA1 PTK2
MIR34B SP1 CDIP1 CDK4 MAPK1 BANP SENP1 TRAF4 HMGB1 EIF2AK2 MPG TP53 DNMT1 RFFL EHF SMARCA4 PPP4C CCDC8 ZNF420 TOP3A LCMT2 RUVBL1 SIRT1 CABLES2 PTEN
B4GALT2 NDRG1 WT1 PIK3CA LMO4 PEG3 HECW1
